Gene list: PMC8755441-mmc3.xlsx-IRF7-Up-IRF7Del246-647
Species: Homo sapiens
Database: Enrichr library Rummagene signatures
Study: PMC8755441
Set type: gene sets mined from supplementary tables of open-access papers
Resource: https://rummagene.com/

Labelled up (674):
ABCC10, ABCE1, ACAT1, ACO1, ADK, ADPRS, ADSL, AGPAT1, AGPAT4, AGPAT5, AGRN, ALDH7A1, ALDOA, ALDOC, AMOT, AMOTL2, ANAPC16, ANKFY1, ANXA1, AP3D1, APH1A, APOBEC3B, APOBEC3D, APOBEC3F, APOBEC3G,
APOBEC3H, APOL1, APOL2, APOL6, ARB2A, ARID3B, ARL6IP5, ARPC1B, ASNS, ATG2A, ATP13A1, ATP2B4, ATP5F1A, ATP5F1B, ATP5F1C, ATP5MC2, ATP5MG, ATP5MGL, ATP5MJ, ATP5MK, ATP5PB, ATP5PO, ATP6AP1, ATP6AP2, ATP6V0A1,
ATP6V0C, ATXN2L, B2M, BAG3, BATF2, BAZ1A, BLZF1, BRD2, BRD4, BTF3, BZW1, BZW2, CA2, CABIN1, CALM2, CALR, CANX, CAPN15, CASP7, CASZ1, CAT, CBX1, CBX3, CBX4, CBX6,
CCDC80, CCL5, CCNG1, CCNK, CCT6A, CD274, CD276, CD46, CD68, CDIPT, CDK1, CENPE, CENPF, CEP20, CERK, CETN2, CHMP5, CILP2, CIRBP, CKS2, CLCN7, CLN6, CLPTM1, CLSPN, CLUH,
CMPK2, CMTR1, CNOT7, CNP, COMMD6, COPZ1, COX7A2, COX7A2P2, COX7B, COXFA4, CREBBP, CSDE1, CSE1L, CSF1, CSH1, CSH2, CSHL1, CSRP2, CTNNBL1, DARS2, DBI, DDX60, DEPDC1, DHCR24, DHFR,
DHFR2, DHX34, DHX37, DHX58, DLD, DLGAP4, DLL1, DNAJA1, DNAJB1, DNAJB11, DNAJB4, DNM2, DNPEP, DPP9, DSP, DSTN, DTX3L, DYNC1H1, ECE1, EEF1A1, EEF1A1P5, EEF1B2, EEF1G, EHD4, EIF1,
EIF2AK2, EIF3E, EIF3L, EIF3M, EIF4B, EIF4G1, ELF1, EMILIN2, ENO1, EPRS1, EPSTI1, ERAP1, ETF1, FAM162A, FAM171A1, FAM216A, FASN, FH, FN1, FOXG1, GABARAPL1, GABARAPL3, GAK, GAPDH, GATA2,
GATD3, GBE1, GBP1, GBP2, GBP3, GCLM, GCSH, GGCT, GH1, GH2, GLT8D1, GMPR, GNB4, GNPAT, GOLGA3, GPR180, GRIN2D, GRINA, GRN, GRWD1, GTF2F1, GTF2H5, GTPBP1, H1-0, H2AZ1,
HAPLN3, HAT1, HCFC1, HDAC2, HDDC2, HEG1, HELZ2, HEXIM1, HIBADH, HIVEP1, HLTF, HM13, HMGB1, HMGB2, HMGCS1, HMMR, HMOX1, HNRNPA0, HNRNPC, HNRNPCL1, HNRNPCL2, HNRNPCL4, HNRNPDL, HNRNPH3, HNRNPU,
HOXD11, HOXD13, HPRT1, HSPA1B, HSPA5, HSPD1, HSPH1, HTATSF1, HUWE1, HYOU1, IARS2, IDH2, IDO1, IFI27, IFI27L1, IFI27L2, IFI35, IFI44, IFIH1, IFIT1, IFIT1B, IFIT2, IFIT3, IFITM1, IFITM2,
IFITM3, IFNA1, IFNA10, IFNA13, IFNA14, IFNA16, IFNA17, IFNA2, IFNA21, IFNA4, IFNA5, IFNA6, IFNA7, IFNA8, IFNB1, IL15RA, INTS1, IPO5, IRAK1, IRF1, IRF2, IRF9, IRS4, ISG15, ISG20,
JUNB, KANSL3, KDM6B, KIF23, KIF5B, KLF12, KLHL15, KTN1, LAMP3, LAP3, LBR, LDHB, LENG8, LGMN, LIMA1, LNP1, LRP10, LSR, LTA4H, LY6E, LYPD6, LZTS2, MAML1, MAP3K11, MAP7D3,
MAPK8IP2, MAPKAP1, MBD3, MCL1, MCM6, MDC1, MDGA1, MED25, MEGF8, MFSD12, MICALL1, MICOS10, MLF1, MLLT6, MMAB, MNDA, MORC4, MORF4L1, MOV10, MRAS, MRPL30, MRPL33, MRPL51, MRPS15, MT1X,
MT2A, MTCH2, MTHFD2, MTURN, MX1, MX2, MYBBP1A, MYDGF, MYH14, MYO6, MYOF, N4BP1, NACA, NAE1, NAMPT, NAP1L1, NCLN, NCOA7, NDUFA5, NDUFB1, NDUFB10, NDUFB3, NDUFB6, NECTIN2, NEDD9,
NEU1, NLRC5, NMI, NOL11, NOP58, NOTCH1, NPLOC4, NPM1, NR2F2, NRP1, NT5C3A, NT5DC2, NUCB1, NUCKS1, OAS1, OAS3, OASL, OAT, ODC1, OGFR, OLA1, OPTN, OTUD4, P4HA1, P4HB,
PABPC1, PABPC3, PAICS, PARP10, PARP9, PCNT, PCNX3, PDHB, PDIA3, PDIA4, PDK1, PDXK, PER1, PFDN5, PGAP6, PGM1, PHF11, PHF8, PHGDH, PKIA, PKM, PLEC, PLEKHA4, PLS3, PLSCR1,
PLXNA1, PML, PNPT1, POLR1A, POLR2B, POLR2G, POU3F2, PPIA, PPM1K, PPP1R15A, PRDX6, PRKCSH, PRPF8, PRR11, PRR14L, PRRC2B, PRRG4, PRSS23, PSMB10, PSME1, PTBP1, PYCR1, PYGL, PYHIN1, RAB40A,
RAB40AL, RAB40B, RAB4A, RACK1, RAD54L, RADX, RAN, RASGRP3, RAVER1, RBBP7, RBCK1, RBM11, RBM12, RBM19, RBM3, RBM39, RBM43, RCC2, REC8, RERE, RETREG3, RFLNB, RGS2, RHOU, RIGI,
RIPK1, RNF213, RNF31, RNF40, RPL10A, RPL11, RPL12, RPL13A, RPL14, RPL15, RPL22, RPL22L1, RPL23, RPL23A, RPL24, RPL26, RPL26L1, RPL27, RPL27A, RPL29, RPL3, RPL30, RPL31, RPL32, RPL34,
RPL35A, RPL36, RPL37, RPL37A, RPL37AP8, RPL38, RPL39, RPL4, RPL5, RPL6, RPL7, RPL7A, RPL9, RPLP0, RPLP0P6, RPLP1, RPS11, RPS12, RPS13, RPS14, RPS15A, RPS18, RPS19, RPS2, RPS20,
RPS21, RPS23, RPS24, RPS25, RPS27, RPS27A, RPS27L, RPS28, RPS29, RPS3, RPS3A, RPS4X, RPS6, RPS7, RPS8, RPSA, RPSA2, RPTOR, RRBP1, RRP12, RSL24D1, RUMY1, RUMY2, RUMY3, RUMY4,
S100A10, S100A13, SAMD1, SAMD11, SAMD9L, SAMHD1, SAP130, SBF1, SCAMP3, SCARF2, SDF2L1, SEC24D, SEC61A1, SECTM1, SEPTIN7, SERINC2, SERPING1, SET, SETSIP, SF3A2, SHISA5, SLC15A3, SLC19A1, SLC25A22, SLC25A28,
SLC25A3, SLC27A4, SLC30A9, SLC31A1, SLC37A1, SLC38A12, SLC3A2, SLC52A1, SLC52A2, SLC5A6, SLC75A1, SLFN5, SMARCA5, SMARCE1, SMC1A, SMG1, SNAPC1, SNRNP70, SNX5, SOCS2, SOD1, SOX4, SP110, SP140, SP140L,
SPATS2L, SPDL1, SPRY1, SPSB1, SQLE, SRRM1, SRRM2, SRSF3, STAT1, STAT2, STAT3, STC2, STMN1, STT3A, SURF4, SYVN1, TAF10, TAP1, TAPBP, TCFL5, TCOF1, TDRD7, TFRC, TJP1, TLE3,
TM9SF1, TMED9, TMEM109, TMEM14B, TMEM14C, TMEM14DP, TMEM14EP, TMEM170B, TMEM214, TMEM50A, TMEM62, TMEM63B, TNC, TNRC18, TOMM20, TOMM6, TOMM7, TOP2A, TOP2B, TPI1, TPT1, TPT1P8, TRANK1, TRIM14, TRIM21,
TRIM25, TRIM26, TRIM38, TRIM56, TRIP12, TTC3, TWIST1, TXLNA, TXN, TXNDC5, UBA2, UBA7, UBALD1, UBC, UBE2L6, UBFD1, UBL3, UBLCP1, UBR4, UPF1, UQCRB, UQCRC2, UQCRH, UQCRHL, UQCRQ,
URI1, USP18, USP41P, VAMP3, VARS1, VDAC1, WARS1, WDR45, WHAMM, WIZ, XRN1, YBX3, ZBTB21, ZC3HAV1, ZCCHC12, ZCCHC18, ZCCHC2, ZFAND1, ZNF142, ZNF146, ZNF395, ZNF865, ZNFX1, ZZEF1
